Organism: Mus musculus
Source: DoRothEA, low-confidence levels D and E
Confidence scale: A (highest, curated) to E (lowest, predicted from motifs or co-expression)

Confidence E, positive mode of regulation (1110):
Klk4 Cblif Lrrc10 Lias Lca5l C8a C130074G19Rik Slc2a2 Nme2 Guca2a Cyp24a1 Cdx2 Mnx1 Krtap3-1 Chd9 Taf7l H2ab2 Saal1 Sfi1 Ghrl Keap1 Rtn1 Cga Slc39a5 Tardbp
Med15 Krt73 Nkx2-2 Usp32 Cyp2d10 Ceacam15 Nxpe4 Mindy3 Or1j4 Cdsn Odf1 D630023F18Rik Coq5 Defa37 Cpb1 Frey1 Ralgapa2 Gpr15lg Ptx4 Micos13 Wnt4 Sstr3 Itih2 Stk31 Dsg1a
4933427D14Rik Ctxn3 Spint3 Hinfp Fam163b Atp4b Selenoo Mpdz Fam193b Hoxd13 Crhr2 Rundc1 Eif4g3 Kmt2e Klk1b27 Dmd Klk1b11 Hdhd2 Atp6v1b1 Mib2 Spaca3 Gtpbp3 Rbbp6 Nav2 Csn1s1
Afm Ube2q2 Mospd2 Spem2 Wdpcp Ppp2cb 2510002D24Rik Hcst Best2 Ric1 Lpo Tll2 Lypd8 Gtf2f1 Cstdc2 Zfp189 Defa33 Ovch2 Emb Neurod6 Pklr Pfas Mosmo Ptpn20 Iyd
Meox1 Crtam Awat2 Prr30 Gpr19 Aldh1a2 Piezo2 AU040320 CK137956 Pgk2 Rfx7 Zfp260 Acad11 Nlrp4b Odam Spaca1 Cd1d1 Krt75 Mcemp1 Ms4a6d Defa31 Lrrc25 Unc45b Aasdhppt Spmip9
Cyp2d34 Kifc5b Prss50 Tmco5a Krtap5-2 Cylc1 Ppp1r13l Ang Allc Prl Cblc Aacs Mmd2 4933402J07Rik Mug1 Hoxc13 Tceanc Niban3 Klk1b1 Itih1 Serpinb7 Il1a Klk1b9 Gh Cebpd
Cald1 Szt2 Zfp280c Or8h8 Lce1e Pcsk6 Slc6a13 Gng13 Ar Chil6 Defa17 Ang2 Elmo2 Pls3 Mpped2 Pcgf5 Tex55 Ms4a2 Gjc1 Bpifa3 Myh15 Usp34 Defa26 Ins2 Lif
B3galt5 Slc22a6 Defa43 Coa6 Zfp78 Dip2a Aqp11 Zfp827 Ppargc1b Kcnc1 D630003M21Rik Minar2 Chil4 Trim27 Ttc6 Klk1b3 Klk1b5 Synj1 Chil3 Mapk8ip2 Boc Lrrc74a Hs3st3a1 Gkn2 Scn2a
Ifna6 Apcs Ddx20 Ergic1 Defa39 Lrrc26 Cylc2 Krtap1-5 Arl14 Csn3 Mansc1 Amotl2 Gpr33 Tmem266 Ubap2l Ern2 Ankrd7 Nrk Mysm1 AY761185 Ptges3l Fmn1 Nxt1 Sult1e1 Dgat2l6
Scn4a Mon2 Pierce2 Ceacam10 Capza3 Mical3 Hnf4a Svs3a Zfp395 Adam33 Ndufs1 Il1f9 Eci3 Fam111a Abca1 Got1 Ndufaf1 Ush1g Serpinb11 Cd84 Cbs Sntg1 Pomp Thsd7b Kmt5c
Zpbp2 Tbata Pdpn Cep85l Umodl1 A830018L16Rik Rxrb Phactr3 Cyp2d11 Tmem270 Krt20 Tada2a Hoxb3 Eif5a Mug2 Nbas Elf2 Fezf2 Slc25a17 Tlx1 Trim21 Plp1 Maskbp3 Trappc6b Adamts19
Slco6d1 Chil5 Rgs21 Dmrtc2 Serpina6 4930503L19Rik Slc24a5 Isx Gabrr2 Adamts13 Tff2 Itgam Pkp2 Tex264 Mbnl2 Cela3b Il36a Ifna13 Clrn3 5430401F13Rik Lce1g Ppm1j Tpk1 Plb1 Ptprf
Myod1 Htr5a Gng2 Or5m11 Or5ac19 Dmrt1 Hadhb Pth Defa42 Rbbp5 Myh8 Actrt2 Sgip1 Trim31 D130043K22Rik Slc26a7 Sipa1 Klk1b24 Plec Ltf Mtus1 Creb3l3 Ppt1 Spink4 Apof
Hes6 Ephx4 Pacrg Enkd1 Reg3d Clk4 Nomo1 Dhrs4 Bcl2l2 Arhgap22 Npc1l1 Ceacam1 Ca7 Nsun6 Otop3 Klk1b21 Ctse Tmprss11a Ank2 Or5v1b Umod Fbxl19 Cyp2d9 Btbd8 Nhsl3
Arhgef16 Pxylp1 Kcnc3 Acot11 Ifna15 Cd1d2 Ins1 Cyp4x1 Defa2 Foxa2 Gatm Ulbp1 Syne2 Atxn3 Bpifa1 Entpd4 Lipm Mrln Gk2 Hnf1b Pmch Tnc Or5ac20 Washc1 Iqgap2
Ggt6 Dlx6 Asnsd1 Nlrc4 Barhl1 Zfp445 Mefv Foxn4 Tmem53 Slc25a47 Arid4b Nudt1 Axin2 Abca5 Cerkl Tmem273 Hoxc9 Tmprss11f Eif3b Pcsk2 Ppp1r21 Tial1 Mb Clint1 Serpinb3b
Zdhhc7 Plcz1 Ocm Spata31d1b Svs3b Timm17b 2310022A10Rik Pde4d Abi1 Prodh2 Slco6c1 Sack1e Cpn1 Shisa5 Carmil1 Mettl24 Lefty2 Apbb1 Klk1b26 Adad1 Klhl2 Unc93a2 Slc36a1 Or5ac17 Lrrc31
Fap Jakmip3 Ap3d1 Igsf3 Rgs12 Zg16 Ccr8 Dnah2 Cyp4f15 Prss2 Slc10a2 Defa29 Pigq Xpo7 Dhx38 Slc26a10 Defa20 Pcnx4 Ankrd17 Serpinb3c Prr9 Bpifa5 Spmap2 Or7a42 Gtsf1l
St7 Krt35 Pfkfb1 Cyb561a3 Osbpl5 St13 Ids Spata31d1c Trpc3 Mrm3 Rnls Eps8l3 Tm4sf5 Kifc1 C1ql2 Agr3 Aqp2 Ip6k2 Garin3 Ifna9 Lsr Gpr161 Nkx2-3 Rbbp8nl Klk1
Uba5 Ms4a15 Plekhb2 Cimip4 Hoxc11 Rnf17 Rfpl4b Rin1 Dnajb8 Try5 Fancb Hoxb13 Mucl3 Mroh9 Unc93a Fam216b Ntf3 Frmpd2 Cacna1c Ifna11 Fer1l6 Zyx Dazl Cdx1 Nlrp4e
Pla2g3 Atp1b2 Ctnna2 Snap23 Spem1 Numb C2cd2 Klk1b16 Pcp2 Mustn1 Potefam2 Cby2 Acaca Melk Hs3st6 Chek1 Fshb Map1a Ikzf4 Hoxa9 Kdm2b 6430548M08Rik Spata16 Adtrp Prkacb
BC051142 Capn13 Ift122 Slc26a4 Spin4 Sohlh1 Pqbp1 Cdc14a Gpr6 Tnpo2 Sycn Sprr3 Scn11a Krtdap Gabrg1 Cyp2d26 Armcx3 Zkscan7 Cd5l Ifna1 Reg3g Znrf4 Atf7ip Col6a5 Mbl2
Lhx3 Psmd5 Tff1 Bcl7c Fryl Hao1 Vstm2b Tjp2 Anks4b Tlk1 Ubac2 Hcrt Nlrc5 Atp6v1b2 Rnf223 Nlrp4a Foxa3 Ms4a3 Krt31 Map2 Reg4 Ankhd1 Has1 Vps37c Apoa5
Bfar Tbc1d21 4930558K02Rik Ugt3a2 Vwf Neurod1 Mia2 Spata3 Tm4sf20 Rph3al Barhl2 Tmprss5 Cela3a Gkn1 F9 Nxph1 Defb36 Oplah Fam227b Gzmk Cul1 Defa22 D930020B18Rik Cyp2d40 Clca1
Pla1a Muc17 Dsg1b Otx2 Myh7 Eri3 Cnpy3 Sis Rpl9-ps1 Chrnb4 Ptk2b Rpl10l Kcnh6 Shbg Ddx4 Tsga10 Fam167b Gnai2 Cnbd2 Il11ra1 Ncald Or6p1 Stam Mcts1 Atp1a1
Pias1 Eno3 Klk1b22 Sapcd2 Kat14 Uncx Tnni1 Mrm2 Adgrg7 Alppl2 Fscb Cep192 Oprl1 Cpn2 Lin54 Mapk14 Klk12 Rxrg Atxn7l3 Defa27 Six6 Chrna2 Myo7b Ylpm1 Clptm1
Lefty1 Fabp2 Ugt1a5 Defa36 Gnb5 Ca11 Cyp2d12 Reg3a Ccdc70 Il31ra Defa25 Insm1 Hoxa13 Ssh1 Cyp4f40 Nlgn1 Krt71 Col27a1 Otop2 Micall1 Kcnt1 Snrnp27 Scaper Adgrl3 Or5ac16
Cdh12 Acsm1 Slc30a10 Ucn Nin Krt32 Ms4a6c Isoc2a Polr2f Trpd52l3 Ugt3a1 Cldn8 Bnip3l Semg1 Cachd1 Cyp2d22 Dgkk Osbpl9 Diaph3 Prss3 Atg13 Rapgef4 Ifna7 Lcp1 Defa38
Acvrl1 Otos Fbln5 Mrpl11 Dhcr24 Slc17a6 Zfp426 Fabp6 Phldb3 Syngr4 Bcor Ahcyl2 Tox2 Hmgb4 Tmprss2 Mroh2a Acad8 Cdyl Abcc1 Or7a36 Irag1 Ankar Hepacam2 Pou3f4 Slc45a4
Cntn1 Micos10 Tbr1 Vil1 Poln Iqcf1 Defa35 Ang6 Spata31d1a Ctbp1 Try10 Shc4 Taf7l2 Ovol2 Or2h2 Epb41 Atp2b3 Rara Agpat5 Hgd Pglyrp2 Smc3 Abhd12b Defa5 Ahsg
Marchf11 Kdm7a Myo18b Pdcd1 H2-DMb2 Cry2 Nol7 Lmo7 Krtap4-7 Slco1b2 Ccdc187 Dhx15 Slc25a42 Or7a38 Asah1 Serpinb3d Slc4a8 H2-DMb1 Ikzf1 Padi3 Klhdc7a Cimip1 Prr14 Krt82 Cacng2
Sun3 Ms4a6b Rttn Banf2 Cul4b Golgb1 Thyn1 Nr0b1 Shd Spty2d1 Kif17 Togaram1 Or8h10 Ccdc150 Utp15 Adprhl1 Kcnh3 Or5v1 Mdga2 Mei1 Cfap70 Eps8l1 Dlg4 Abcd2 Hsp90ab1
Nfkbia Pdilt Rbmxl2 Casr Il16 Fhl5 Actl9 Defa21 Akr1d1 Hes2 Nr1h4 Ccpg1 Hira Potefam3e Ubxn11 Tagap1 Tagap Ceacam2 Frg2f1 Radx Ang5 Ift57 Ugt1a2 Myom1 Slc25a30
Vrk2 Ankrd13a Lair1 Nr0b2 Defa32 Tnfrsf13b Dab1 Zfp750 Krt33a Or5m11b Defa41 Star Rnf207 Foxp2 Emsy Txndc5 Zbtb17 Guca2b Defa34 Gtse1 Fetub Abi3bp Rbm47 Pde6b Rangap1
Zbtb20 Saa4 Try4 Spaca4 Ifna4 Rsph6a Hdgfl1 Jmjd1c C8b Ugt1a8 Tmem259 Tshz2 Mid1 Tmem132d Eci2 Rnf220 Apoa4 Defa30 Tmem72 Duoxa2 Krt33b Slc13a2 Fmr1nb Pnliprp1 Stim1
Fbf1 Adgb Cibar2 Lrriq3 Orc3 Syt15 Nfe2l2 Spata31d1d Reg3b Krtap8-1 Cc2d1b Prss1 Kidins220 Or5j3 Cetn1 Puf60 Ifna5 Eps15 Krt72 Fahd2a Krt6b Kank3 H2ab1 Tango6 Cabs1
Sprr4 Ifna16 Cyp4f14 Shroom2 Nfatc2ip Trpm2 Mapkapk3 Il17f Trp53bp1 Grb7 Crh Rnase4 Adamtsl1 Gys2 Fbxo4 Nr5a1 Dnase1 Sbk2 Ms4a8a Krt6a Ccdc91 Sppl2c Gramd1a Mast2 Or8h7
Palmd Ccdc185 Il6st Klk1b4 Cenph Zfand2a Slc22a4 Map4k5 Rptn Cmtm7 Dusp22 Cd3g Clps Ascl4 Pax2 Tubgcp2 Defa28 Defa3 Pdha2 Klk6 Grb14 Klk1b8 Or7a40 Cst9 Ntf5
Akp3 Ugt1a10 Spg11 Defa23 Zic3 Aarsd1 Brd4 Med24 Slc6a19 Rps4x Ms4a12 Serpinb3a Lypd4 Tpcn1 Krtap3-3 Zfp36l1 Ang4 Terf1 Krtap3-2 Dsg3 Upf2 Vsnl1 Ddx3y Cr2 Serpinb12
Lrmda Trpm1 Il11ra2 Fndc5 Pglyrp4 Syngr1 Tex35 Ncoa4 Tcaim Ifna14 Mapt Pclo Pkd1l3 Tmem260 Defa24 Adam2 Trim15 Ugt1a9 Krtap11-1 Spart Slc4a11 Nufip2 Carhsp1 Csrnp3 Ogg1
Serpinb13 Vps53 Nup93 Zdhhc15 Fbxo16 Bpifb2 Lman1l Garin5b Mcmdc2 Zp1 Adam30 Mogat2 Celf4 Zfp2 Flna Ap2a2 Gip Dhx37 Cyp2c55 Homer3 Anks1 4930524B15Rik Mrpl19 Slc5a8 Mars1
Crisp4 Ap2b1 Ifna2 Ifnab Entpd4b Pglyrp3 Cep95 Tshr Ttc21a Ppp1r14d Ddi1 Ifna12 Or8h9 Irf4 Isoc2b Krt34 Lfng Fam229b Fgfr3 Kif2b Dym Ovol1 Defa40 Dsg1c Lhfpl3
Crnn Tmem63a Dmrtb1 Bnip5 Als2cl Chga Tnn Agxt2 Adam32 Tal2 Tmigd1 Samsn1 Ildr1 Tcp11l1 Bbln Zswim9 Alpi Med13 Ceacam9 Kat7 Chia1 Fam25a Sowahb Tcf3 Cd164l2
Klhl28 Zfp106 Camk2n1 Plxnb1 Il18rap Prcp Nlrp4c Tbrg4 Gcg Dpysl2 Potefam1 Fkbp11 Sack1c Krt25 Inip Slc17a4 Ccer1 Spaca7 Htr2c Abcg8 Nlrp4f Cracd Serpina7 Mt4 H2ab3
Pdcl2 Ccr5 Ugt2a3 Adgrg1 Ggt1 Cytl1 Snx29 Plcl2 Fancd2 Serpina11

Transcription factor: Atoh1 (atonal bHLH transcription factor 1)
